GO term: pyroptotic inflammatory response
Species: Canis lupus familiaris
Database: Gene Ontology annotations
Description: A gasdermin-dependent inflammatory response that is associated with the generation of pyrogenic mediators such as IL-1beta and IL-18. Gasdermins are activated by caspase-1 or caspase-4/11, or by certain granzymes. In some, but not all cells, it can lead to pyroptotic programmed cell death.
Identifier: GO:0070269
Parent terms: is a inflammatory response
Child terms with annotated genes: pyroptotic cell death (3)
Aspect: biological process
Evidence codes: IBA biological aspect of ancestor; IEA electronic annotation; ISS sequence or structural similarity

Genes annotated directly (4):
- CASP4 (caspase 4, apoptosis-related cysteine peptidase): involved in, ISS
- GSDMA (gasdermin A): involved in, IBA; IEA
- GSDMC (gasdermin C): involved in, IBA; IEA
- GSDMD (gasdermin D): involved in, IBA; IEA

Genes annotated directly: involved in, IEA (7):
- A0A8I3NEP4
- CASP3 (caspase 3)
- GSDME (gasdermin E)
- GZMB (granzyme B)
- NLRP1 (NLR family pyrin domain containing 1)
- NLRP6 (NLR family pyrin domain containing 6)
- TRIM21 (tripartite motif containing 21)

Further genes annotated to more specific terms (1):
NINJ1
